Gene list: OAW42 OVARY
Species: Homo sapiens
Database: Enrichr library Cancer Cell Line Encyclopedia
Set type: genes highly expressed in a cancer cell line relative to other lines
Resource: https://portals.broadinstitute.org/ccle/home

Genes (128):
- COQ7 (coenzyme Q7, hydroxylase)
- NOS1 (nitric oxide synthase 1)
- PLEKHG4B (pleckstrin homology and RhoGEF domain containing G4B)
- LIPC (lipase C, hepatic type)
- CFAP47 (cilia and flagella associated protein 47)
- DNAH5 (dynein axonemal heavy chain 5)
- CYP2B6 (cytochrome P450 family 2 subfamily B member 6)
- ZDHHC14 (zDHHC palmitoyltransferase 14)
- BCO1 (beta-carotene oxygenase 1)
- AKAP7 (A-kinase anchoring protein 7)
- PDXK (pyridoxal kinase)
- LOC100506498
- CDH16 (cadherin 16)
- COL26A1 (collagen type XXVI alpha 1 chain)
- FGF18 (fibroblast growth factor 18)
- LOC100287015
- LOC100507043
- DPPA2 (developmental pluripotency associated 2)
- CCDC8 (coiled-coil domain containing 8 subunit of 3M complex)
- FREY1 (Frey regulator of sperm-oocyte fusion 1)
- ATP6V1G3 (ATPase H+ transporting V1 subunit G3)
- SLC45A4 (solute carrier family 45 member 4)
- AP2A2 (adaptor related protein complex 2 subunit alpha 2)
- SUFU (SUFU negative regulator of hedgehog signaling)
- TNFRSF18 (TNF receptor superfamily member 18)
- KCNJ16 (potassium inwardly rectifying channel subfamily J member 16)
- CELSR1 (cadherin EGF LAG seven-pass G-type receptor 1)
- CFAP206 (cilia and flagella associated protein 206)
- DCAF12L1 (DDB1 and CUL4 associated factor 12 like 1)
- CFAP221 (cilia and flagella associated protein 221)
- SCGB1C1 (secretoglobin family 1C member 1)
- SOX17 (SRY-box transcription factor 17)
- RD3 (RD3 regulator of GUCY2D)
- PLCL1 (phospholipase C like 1 (inactive))
- CLDN16 (claudin 16)
- SPON1 (spondin 1)
- LOC400643
- PACSIN1 (protein kinase C and casein kinase substrate in neurons 1)
- UPK1B (uroplakin 1B)
- LOC100507033
- CYP27A1 (cytochrome P450 family 27 subfamily A member 1)
- KIR2DL3 (killer cell immunoglobulin like receptor, two Ig domains and long cytoplasmic tail 3)
- SLC38A4 (solute carrier family 38 member 4)
- ITGB3 (integrin subunit beta 3)
- UROC1 (urocanate hydratase 1)
- SCIN (scinderin)
- HYAL6P (hyaluronidase 6, pseudogene)
- GPR20 (G protein-coupled receptor 20)
- ARMC7 (armadillo repeat containing 7)
- GPR143 (G protein-coupled receptor 143)
- CELA3A (chymotrypsin like elastase 3A)
- RAI2 (retinoic acid induced 2)
- SSH2 (slingshot protein phosphatase 2)
- LOC100507291
- LOC100506125
- TNFRSF10C (TNF receptor superfamily member 10c)
- HRG (histidine rich glycoprotein)
- PKNOX1 (PBX/knotted 1 homeobox 1)
- SEC14L4 (SEC14 like lipid binding 4)
- TCL1B (TCL1 family AKT coactivator B)
- GABRG3 (gamma-aminobutyric acid type A receptor subunit gamma3)
- ADAM2 (ADAM metallopeptidase domain 2)
- SHISA3 (shisa family member 3)
- MRPL55 (mitochondrial ribosomal protein L55)
- SNORA71B (small nucleolar RNA, H/ACA box 71B)
- EPHA7 (EPH receptor A7)
- CHL1 (cell adhesion molecule L1 like)
- PRMT9 (protein arginine methyltransferase 9)
- SLC35F6 (solute carrier family 35 member F6)
- DEFB1 (defensin beta 1)
- SPO11 (SPO11 initiator of meiotic double strand breaks)
- RXFP1 (relaxin family peptide receptor 1)
- GUCA1C (guanylate cyclase activator 1C)
- LY6S-AS1 (LY6S antisense RNA 1)
- SGK2 (serum/glucocorticoid regulated kinase 2)
- SHISA8 (shisa family member 8)
- TBX15 (T-box transcription factor 15)
- WDR72 (WD repeat domain 72)
- OSBPL11 (oxysterol binding protein like 11)
- PRRX2 (paired related homeobox 2)
- AQP1 (aquaporin 1 (Colton blood group))
- TNNI3 (troponin I3, cardiac type)
- NHSL1 (NHS like 1)
- SNAP91 (synaptosome associated protein 91)
- LINC00488 (long independently transcribed non-coding RNA 488)
- WNT7A (Wnt family member 7A)
- BMP7 (bone morphogenetic protein 7)
- MRPL43 (mitochondrial ribosomal protein L43)
- RSPH14 (radial spoke head 14 homolog)
- SMTNL2 (smoothelin like 2)
- SLC3A1 (solute carrier family 3 member 1)
- KCNQ2 (potassium voltage-gated channel subfamily Q member 2)
- NME5 (NME/NM23 family member 5)
- SMOC2 (SPARC related modular calcium binding 2)
- ENTPD5 (ectonucleoside triphosphate diphosphohydrolase 5)
- CTNS (cystinosin, lysosomal cystine transporter)
- HOGA1 (4-hydroxy-2-oxoglutarate aldolase 1)
- KLHDC9 (kelch domain containing 9)
- NOXRED1 (NADP dependent oxidoreductase domain containing 1)
- TMEM144 (transmembrane protein 144)
- LOC100506526
- STX18 (syntaxin 18)
- ALKAL2 (ALK and LTK ligand 2)
- TSACC (TSSK6 activating cochaperone)
- PROK2 (prokineticin 2)
- TIGD6 (tigger transposable element derived 6)
- CASKIN2 (CASK interacting protein 2)
- ERBB4 (erb-b2 receptor tyrosine kinase 4)
- PXT1 (peroxisomal testis enriched protein 1)
- KRT25 (keratin 25)
- CP (ceruloplasmin)
- PRODH2 (proline dehydrogenase 2)
- HGD (homogentisate 1,2-dioxygenase)
- RIMKLB (ribosomal modification protein rimK like family member B)
- GRIN2D (glutamate ionotropic receptor NMDA type subunit 2D)
- CYP2C18 (cytochrome P450 family 2 subfamily C member 18)
- PF4V1 (platelet factor 4 variant 1)
- NAT8 (N-acetyltransferase 8 (putative))
- ANK1 (ankyrin 1)
- SLC7A9 (solute carrier family 7 member 9)
- SLC7A2 (solute carrier family 7 member 2)
- EN2 (engrailed homeobox 2)
- LBP (lipopolysaccharide binding protein)
- FLYWCH2 (FLYWCH family member 2)
- FLJ45513 (uncharacterized LOC729220)
- SLC23A1 (solute carrier family 23 member 1)
- HNF1B (HNF1 homeobox B)
- SLC25A15 (solute carrier family 25 member 15)
